Organism: Homo sapiens
Source: Harmonizome dataset CCLE Cell Line Gene Mutation Profiles
Set type: cell line
Association: gene-cell line associations by mutation of gene in cell line
Measurement: gene mutation by hybrid capture sequencing

Genes (68):
- FN1 (fibronectin 1)
- EDN1 (endothelin 1)
- MAP3K14 (mitogen-activated protein kinase kinase kinase 14)
- BRD2 (bromodomain containing 2)
- PMS1 (PMS1 homolog 1, mismatch repair system component)
- NPM1 (nucleophosmin 1)
- ITPR2 (inositol 1,4,5-trisphosphate receptor type 2)
- RECQL4 (RecQ like helicase 4)
- EPHA6 (EPH receptor A6)
- TMEM123 (transmembrane protein 123)
- TEC (tec protein tyrosine kinase)
- RIF1 (replication timing regulatory factor 1)
- ILK (integrin linked kinase)
- PIK3C2G (phosphatidylinositol-4-phosphate 3-kinase catalytic subunit type 2 gamma)
- ADGRG4 (adhesion G protein-coupled receptor G4)
- CACNB2 (calcium voltage-gated channel auxiliary subunit beta 2)
- FLI1 (Fli-1 proto-oncogene, ETS transcription factor)
- MYO3B (myosin IIIB)
- SOX2 (SRY-box transcription factor 2)
- UNC13C (unc-13 homolog C)
- ZNF521 (zinc finger protein 521)
- PDE4DIP (phosphodiesterase 4D interacting protein)
- VPS13B (vacuolar protein sorting 13 homolog B)
- RPS6KA5 (ribosomal protein S6 kinase A5)
- CD160 (CD160 molecule)
- HNF1A (HNF1 homeobox A)
- GRIA3 (glutamate ionotropic receptor AMPA type subunit 3)
- TRIM33 (tripartite motif containing 33)
- CUBN (cubilin)
- PEAK1 (pseudopodium enriched atypical kinase 1)
- GUCY2C (guanylate cyclase 2C)
- CDK11B (cyclin dependent kinase 11B)
- BMP2K (BMP2 inducible kinase)
- DACH1 (dachshund family transcription factor 1)
- NCOA3 (nuclear receptor coactivator 3)
- STK31 (serine/threonine kinase 31)
- ADAM28 (ADAM metallopeptidase domain 28)
- MSH3 (mutS homolog 3)
- TLK1 (tousled like kinase 1)
- DYRK1A (dual specificity tyrosine phosphorylation regulated kinase 1A)
- MLLT6 (MLLT6, PHD finger containing)
- COL18A1 (collagen type XVIII alpha 1 chain)
- MAP3K1 (mitogen-activated protein kinase kinase kinase 1)
- TLE1 (TLE family member 1, transcriptional corepressor)
- CHD1 (chromodomain helicase DNA binding protein 1)
- FMN2 (formin 2)
- NEDD8 (NEDD8 ubiquitin like modifier)
- NEK4 (NIMA related kinase 4)
- RNASEL (ribonuclease L)
- CYP27B1 (cytochrome P450 family 27 subfamily B member 1)
- AKAP12 (A-kinase anchoring protein 12)
- RALB (RAS like proto-oncogene B)
- CLTCL1 (clathrin heavy chain like 1)
- ETV1 (ETS variant transcription factor 1)
- NPR1 (natriuretic peptide receptor 1)
- NFIA (nuclear factor I A)
- CXCL12 (C-X-C motif chemokine ligand 12)
- MAPKAPK3 (MAPK activated protein kinase 3)
- PRKDC (protein kinase, DNA-activated, catalytic subunit)
- MAF (MAF bZIP transcription factor)
- VEGFC (vascular endothelial growth factor C)
- NCAM1 (neural cell adhesion molecule 1)
- MECOM (MDS1 and EVI1 complex locus)
- NR1H2 (nuclear receptor subfamily 1 group H member 2)
- PAX3 (paired box 3)
- NBN (nibrin)
- MAML3 (mastermind like transcriptional coactivator 3)
- GLYAT (glycine-N-acyltransferase)

Gene list: MV411
Human acute myelocytic leukemia cell line. (BRENDA Tissue and Enzyme Source Ontology, BTO_0004479)
